Phenotype: Vertebral artery aneurysm
Species: Homo sapiens
Database: Human Phenotype Ontology gene annotations
Description: Abnormal outpouching or sac-like dilatation in the wall of the vertebral artery .
Identifier: HP:0034179
Parent terms: is a Abnormal vertebral artery morphology

Genes with this phenotype in their diseases (1):
- SMAD2 (SMAD family member 2): Loeys-Dietz syndrome 6 (OMIM:619656, 1/3)
